Mau2 (MAU2 sister chromatid cohesion factor)
Mus musculus, ChIP-Atlas target genes

Method: ChIP-seq peaks within 1 kb of the transcription start site, averaged over public experiments; at most 1,000 genes are listed

Genes ranked by mean peak score (23):
Oasl1, Asmt, Vmn2r4, Kmt5b, Gnb2, Vcf2, Cltc, Mtrnr2l7, Cdk5, Ogt, Pcbp1, Gabpb2, Tmem267, Clcn4, Scn8a, Kmt2d, Kdm3a, Ist1, Fam219a, Dnai1, Ccni, 2010109A12Rik, Mtf2
